# Midi_441, allen brain

Organism: Homo sapiens
Source: Human Reference Atlas ASCT+B tables
Organ: allen brain
References: Siletti, Kimberly et al. 2022. "Transcriptomic diversity of cell types across the adult human brain." bioRxiv. https://doi.org/10.1101/2022.10.12.511898; https://doi.org/10.1101/2022.10.12.511898

Gene markers (3):
- CRNDE (colorectal neoplasia differentially expressed)
- MYO3B (myosin IIIB)
- PLEKHH2 (pleckstrin homology, MyTH4 and FERM domain containing H2)

Located in: brain
